Organism: Homo sapiens
Source: Harmonizome dataset GeneRIF Biological Term Annotations
Set type: biological term
Association: gene-biological term associations from literature-supported statements describing functions of genes
Measurement: association by literature curation

Genes (34):
ADCYAP1R1 ADRB2 ALOX5AP APOA1 APOA2 APOA4 APOA5 APOC3 BDNF BRCA1 BRCA2 C1QTNF3 C3 CD36 CYP2C19 CYP2D6 ERCC2 F2 IFNL3 IFNL4 IRS1 KRAS LOXL4 LRP1 LRRK2
LTA4H MESP2 MTHFR ORMDL3 PSEN1 RSPH4A SGCG SLC46A1 WDTC1

Set: puerto
